# decreased rate of actin cortical patch localization

Organism: Schizosaccharomyces pombe
Source: PomBase single-locus phenotype annotations

A cellular process phenotype observed in the vegetative growth phase of the life cycle in which the rate, or speed, of actin cortical patch localization is decreased.

Genes whose perturbation gives this phenotype (2):
- arp3 (ARP2/3 actin-organizing complex actin-related protein subunit Arp3): arp3-c1 (amino_acid_mutation, Not assayed or wild type, microscopy) PMID:11231572
- cdc3 (profilin): cdc3-313 (unknown, Not assayed or wild type, microscopy) PMID:11231572

Identifier: FYPO:0006176
Synonyms: decreased rate of actin cortical patch localisation; decreased rate of actin cortical patch localization during vegetative growth; decreased rate of actin patch localization; reduced rate of actin cortical patch localization
Parent terms: is a abnormal actin cortical patch localization during vegetative growth
